Transcription factor: NFXL1 (nuclear transcription factor, X-box binding like 1)
Species: Homo sapiens
Database: DoRothEA, low-confidence levels D and E
Confidence scale: A (highest, curated) to E (lowest, predicted from motifs or co-expression)

Confidence E, positive mode of regulation (468):
ZMYM1, INTS10, ZNF184, NPAT, ACTR8, MSH6, L2HGDH, COG5, LCORL, OIP5, WDR36, ZNF780A, HSPA13, GFPT1, HPS3, EDEM3, LDAH, SLC30A5, G2E3, TRNT1, SLC35D4, PDIA4, AQR, KDM1A, CAD,
CCP110, CDK8, BUB3, PRPF18, PGBD4, RFX7, SEC24D, NUP160, CHTOP, MGA, BDP1, RBM41, PRRC1, KIAA0753, SSR1, CEP76, MLLT10, METAP1, EFCAB7, TRRAP, NOL11, MRPL3, LIN9, TTLL4, DPAGT1,
FIRRM, MTMR4, OXR1, RNF111, STXBP3, WASHC4, AKAP10, SETDB2, POLH, COG3, TMF1, IBTK, TMEM68, OSBP, ZC3HAV1L, INTS13, ANKIB1, ZW10, SPG11, RCHY1, RAB1A, OSTC, SLF1, GORASP2, ACAP2,
ORC2, BMS1, LYST, NSUN3, FIP1L1, PALB2, SLC4A1AP, USP8, EIF2AK3, INTS8, EFL1, SNX5, PAXIP1, ZC3H14, SPCS2, MBLAC2, TTI2, SPRTN, CPOX, FBXO38, KICS2, NARS2, CNOT6, SP3, SREK1,
ZDHHC20, XPO7, KLHL8, ARMH3, RPS6KA6, CDK12, PEX1, IFT74, MICU2, SETX, SLC33A1, MTFR1, ZBTB35, ZNF616, INTS4, NUP88, TOGARAM1, BET1, RUVBL1, BRAP, EYA3, TBC1D8B, PRKCI, COG6, NFYA,
GMCL1, AFTPH, MCM9, GTF2H1, SLC39A10, WDR41, RBL1, GFM2, FANCM, GTF3C3, ZNF623, LYSMD3, RWDD2A, SCFD1, TBL2, RFWD3, DHX15, TASOR, GAPVD1, TMEM131, CEP97, ASCC3, SLTM, ACTL6A, IQCB1,
POC5, INTS2, FNDC3B, UGGT1, MAGOHB, USP28, CCDC163, STX17, UBA5, HARBI1, STT3B, PGM3, NUP155, SEC63, USO1, QSER1, ERO1B, FAM114A2, APPBP2, TIMELESS, NVL, CISD2, CDK13, GPR180, TRPM7,
DCLRE1C, INCENP, SASS6, SART3, UFM1, TRIM27, WDR89, PIBF1, AASDH, MTREX, ZNF148, NUP37, ERCC6, RALGAPB, ZFP62, RPAP3, CAND1, TVP23B, RSBN1L, PUS7L, MON2, RFC1, STAMBP, HSF2, PHF6,
PPHLN1, SS18, CASP8AP2, DLG1, ZNF644, ZNHIT6, SMC3, DCAF12, TMEM260, SEC22B, NAA16, PDS5A, THUMPD3, IDE, RMI1, TTC13, RASA1, HEATR5B, ZMYM4, ZZZ3, SACM1L, PUS7, ZCCHC7, SMARCAD1, SERP1,
NCAPD3, COPB2, SCYL3, MAT2B, UBE2O, POLR3A, GORAB, PTCD3, GUF1, ZFX, ZRANB3, ATP9B, RSPRY1, BOD1L1, USP15, PIGM, TTC27, PPAT, GIT2, SKIC3, MIA3, SLC30A7, ZNF845, CNOT10, TIMM10B,
TTC9C, PKN2, KDM5A, EED, PSMC6, DCAF17, XPOT, STAM, CDC40, ESCO1, ZC3H8, DNAJB11, SYNRG, ZNF28, KRIT1, THOC2, ARK2N, SLC10A7, SRP54, FBXO16, NEMF, TRAPPC11, BIRC6, CENPL, DNAJC16,
USP48, NME6, ALG10, TRIP11, DNAJC10, FSAF1, IRF2, MTDH, TMEM39A, MIS18BP1, SNAPC3, SLC25A40, DCAF7, AVL9, GOPC, RIOX2, PPP4R3A, FAM120B, ARFIP1, ATAD5, SMC2, UCHL5, MLH3, GIGYF2, C10orf88,
N4BP2, SUV39H2, SPICE1, PLRG1, TMEM106B, SUCO, SPCS3, ANAPC1, KNOP1, GALK2, TMCO1, IREB2, TDP1, TUBGCP4, FKBP14, NIPBL, GTF2E1, CCAR1, IQCH, CAAP1, UBE4A, FAM135A, AGGF1, TMEM87B, WDFY1,
MTAP, TMEM161B, ERCC8, WDR12, WRNIP1, RAD18, RFC4, COPB1, HAUS6, BLZF1, TRIM23, GCC2, TBC1D31, CNOT1, LARP1B, MRPL42, MIS12, PRPF40A, ARID4B, ENOPH1, EPM2AIP1, SERAC1, CRNKL1, UBA3, CCNE2,
NCBP1, UHRF2, MRS2, NAA35, SEC23IP, SBNO1, ABITRAM, ARL1, ARFGEF1, RNF8, UBXN4, EPG5, ESF1, DHX29, STAM2, LMBRD2, DNA2, AP4E1, TRAPPC8, RBM26, CSNK1G3, HSPA14, MED23, SLC38A9, SNX14,
MRPS22, MCM8, GSTCD, KDM5B, EXOSC3, VRK2, EDEM1, CEPT1, ANKRD28, SUPT20H, RBBP4, TAF1A, TMX3, ERGIC2, TOPBP1, SENP1, ZNF318, TMED2, ZCCHC4, LTN1, MEMO1, PARG, MFN1, SNRNP48, CLCC1,
TMEM214, SRPRA, MTBP, SYNJ1, PRMT3, RAB3GAP2, NRDC, ORC5, SEC31A, TMEM167A, MIOS, SETDB1, INTS6, GPATCH11, ATAD2, NEDD1, ACBD3, TEX10, EDRF1, NIF3L1, SAR1B, SPDL1, MPHOSPH9, CAPRIN1, XPO4,
CEP70, RPAP2, HEATR5A, NUP205, TGDS, MSTO1, IER3IP1, COPS5, SUDS3, USP33, TAF2, CTCF, PHF20L1, CCNT2, SLC30A6, TPP2, ZBTB44, OTUD6B, NEK4, DDX46, USP45, MMS22L, NDC1, STT3A, EXOSC1,
MANEA, NUDT5, TCF20, ANKRD17, DNAJC2, CHD9, GMPPA, NSMAF, SUZ12, SNX13, COIL, DR1, DIS3, ZNF852, R3HCC1L, NF1, ZNF292, UTP18
